Organism: Rattus norvegicus
Source: Reactome, Enrichment Map gene sets
Note: members projected from human orthologs

Genes (80):
AC109542.1, Aff4, Ccnh, Ccnk, Ccnt1, Ccnt2, Cdc73, Cdk7, Cdk9, Ctdp1, Ctr9, Eaf1, Eaf2, Ell, Eloa, Eloa-ps1, Eloa-ps3, Eloa2l, Elob, Eloc, Ercc2, Ercc3, Gtf2a1, Gtf2a2, Gtf2b,
Gtf2e1, Gtf2e2, Gtf2f1, Gtf2f2, Gtf2h1, Gtf2h2, Gtf2h3, Gtf2h5, Iws1, Leo1, LOC120097457, LOC120097531, LOC120098305, Mllt1, Mllt3, Mnat1, Ncbp1, Ncbp2, Nelfa, Nelfb, Nelfcd, Nelfe, Paf1, Polr2a, Polr2b,
Polr2c, Polr2d, Polr2e, Polr2f, Polr2g, Polr2i, Polr2j, Skic8, Ssrp1, Supt16h, Supt4h1, Supt5h, Supt6h, Taf1, Taf10, Taf11, Taf12, Taf13, Taf15, Taf2, Taf4, Taf4b, Taf5, Taf6, Taf7,
Taf7l-ps1, Taf9, Taf9b, Tbp, Tcea1

Pathway: RNA Polymerase II Pre-transcription Events
Identifier: R-RNO-674695.1
